Organism: Rattus norvegicus
Source: miEAA, GO Annotations indirect mature

microRNAs (3):
rno-miR-1-3p, rno-miR-206-3p, rno-miR-320-3p

microRNA set: regulation of establishment or maintenance of cell polarity (GO:0032878)
